Organism: Canis lupus familiaris
Source: Gene Ontology annotations
Aspect: molecular function
Further genes annotated only to more specific terms: 707
Evidence codes: IEA electronic annotation

Genes annotated directly: enables, IEA (9):
- GJA1 (gap junction protein alpha 1)
- SFXN1 (sideroflexin 1)
- SFXN2 (sideroflexin 2)
- SFXN3 (sideroflexin 3)
- SFXN4 (sideroflexin 4)
- SFXN5 (sideroflexin 5)
- SLC5A5 (solute carrier family 5 member 5)
- SLC5A6 (solute carrier family 5 member 6)
- TRPM8 (transient receptor potential cation channel subfamily M member 8)

GO term: monoatomic ion transmembrane transporter activity
Enables the transfer of an ion from one side of a membrane to the other.
Identifier: GO:0015075
Synonyms: ion transporter activity
Parent terms: is a transmembrane transporter activity
Child terms with annotated genes: monoatomic ion channel activity (443); monoatomic cation transmembrane transporter activity (606); monoatomic anion transmembrane transporter activity (121); active monoatomic ion transmembrane transporter activity (76)
